GO term: histone deacetylase activity, NAD-dependent
Species: Candida tropicalis MYA-3404
Database: Gene Ontology annotations
Description: Catalysis of the reaction: N(6)-acetyl-L-lysyl-[histone] + NAD+ + H2O = L-lysyl-[protein] + 2''-O-acetyl-ADP-D-ribose + nicotinamide. This reaction transfers an acetyl group from a histone to NAD, producing nicotinamide.
Identifier: GO:0017136
Synonyms: NAD-dependent histone deacetylase activity; NAD-dependent histone lysine deacetylase activity
Parent terms: is a histone deacetylase activity; is a NAD-dependent protein lysine deacetylase activity
Aspect: molecular function
Evidence codes: IEA electronic annotation

Genes annotated directly (2):
- HST1 (histone deacetylase): enables, IEA
- HOS2 (histone deacetylase): enables, IEA
